Organism: Homo sapiens
Source: GenCC gene-disease validity submissions

Genes (1):
- IGF1 (insulin like growth factor 1): limited (autosomal dominant, Ambry Genetics); strong (autosomal recessive, Labcorp Genetics (formerly Invitae)) PMID:8857020 PMID:15769976; supportive (autosomal recessive, Orphanet) PMID:8857020 PMID:14684690; definitive (autosomal recessive, G2P) PMID:8857020 PMID:14684690; 1 more

Disease: growth delay due to insulin-like growth factor type 1 deficiency
Identifier: MONDO:0012110
